autoimmune pancreatitis
Homo sapiens, Alliance of Genome Resources disease annotations

An autoimmune disease of endocrine system that is located in the pancreas.

Identifier: DOID:0040091
Synonyms: Idiopathic Duct-centric Pancreatitis; IgG4-related Pancreatitis
Parent terms: is a chronic pancreatitis; is a autoimmune disease of endocrine system
Evidence codes: IAGP association of genotype and phenotype; IDA direct assay

Associated genes (2):
- CA2 (carbonic anhydrase 2): implicated, IDA PMID:15831920
- HLA-DQB1 (major histocompatibility complex, class II, DQ beta 1): implicated, IAGP PMID:18155707
